Organism: Homo sapiens
Source: miEAA, miRPathDB GO Biological process mature

microRNAs (3):
- hsa-miR-144-5p
- hsa-miR-326
- hsa-miR-124-3p

microRNA set: epithelial cell morphogenesis
